Relations of Homo sapiens APOOL in curated interaction databases, through Pathway Commons

APOOL interacts with AFG3L2 (BioGRID) [PMID 33961781]; AIFM1 (IntAct/BioGRID) [PMID 28514442, 29568061, 33961781, 34079125]; APOO (BioGRID) [PMID 27499296, 32877691]; AQP3 (BioGRID) [PMID 33961781]; ATG16L1 (BioGRID) [PMID 30196744]; ATP5F1E (BioGRID) [PMID 27499296]; ATP5ME (BioGRID) [PMID 27499296]; ATP5PD (BioGRID) [PMID 27499296]; ATP5PO (BioGRID) [PMID 27499296]; BAZ1B (BioGRID) [PMID 33961781]; C15orf48 (BioGRID) [PMID 27499296]; CARD19 (BioGRID) [PMID 33961781]; CFTR (IntAct) [PMID 36012204]; CHCHD2 (BioGRID) [PMID 27499296]; CHCHD3 (BioGRID) [PMID 27499296, 33961781]; CHCHD6 (BioGRID) [PMID 27499296, 33961781]; CLEC12B (BioGRID) [PMID 33961781]; CMTM8 (BioGRID) [PMID 33961781]; COASY (BioGRID) [PMID 27499296]; COX4I1 (BioGRID) [PMID 34079125]; COX6C (BioGRID) [PMID 27499296]; DDAH1 (BioGRID) [PMID 27499296]; DIABLO (BioGRID) [PMID 32877691]; DNAJC11 (BioGRID) [PMID 27499296]; DUSP6 (BioGRID) [PMID 27432908].
APOOL interacts with ECH1 (BioGRID) [PMID 27499296]; EGLN3 (BioGRID) [PMID 26972000]; GLMP (IntAct/BioGRID) [PMID 28514442, 33961781]; HTRA2 (IntAct/BioGRID) [PMID 31617661]; IMMP1L (IntAct/BioGRID) [PMID 31617661]; IMMP2L (IntAct/BioGRID) [PMID 31617661]; IMMT (BioGRID) [PMID 27499296, 33961781]; INS (BioGRID) [PMID 32457219]; KCNK3 (IntAct) [PMID 36012204]; LACTB (IntAct/BioGRID) [PMID 31617661]; MAGEA8 (BioGRID) [PMID 33961781]; MICOS13 (BioGRID) [PMID 27499296]; MTCH2 (BioGRID) [PMID 27499296]; MTX1 (BioGRID) [PMID 27499296]; MTX2 (BioGRID) [PMID 27499296, 33961781]; MTX3 (BioGRID) [PMID 33961781]; NDUFA12 (IntAct/BioGRID) [PMID 24344204]; NDUFB11 (BioGRID) [PMID 27499296]; NRDC (BioGRID) [PMID 27499296]; OMA1 (IntAct/BioGRID) [PMID 31617661]; PARL (IntAct/BioGRID) [PMID 31617661]; PHB2 (BioGRID) [PMID 34079125]; PLEKHA4 (BioGRID) [PMID 31091453]; PMPCA (BioGRID) [PMID 27499296]; RBMXL1 (BioGRID) [PMID 33961781].
APOOL interacts with RHOT1 (BioGRID) [PMID 27499296]; RMDN3 (BioGRID) [PMID 27499296]; RNF2 (BioGRID) [PMID 24457600]; RNF31 (BioGRID) [PMID 27545878]; SAMM50 (BioGRID) [PMID 27499296, 33961781]; SCO1 (IntAct/BioGRID) [PMID 29568061]; SFXN1 (IntAct/BioGRID) [PMID 27499296, 29568061, 34079125]; SLC15A1 (IntAct/BioGRID) [PMID 28514442, 33961781]; SLC18A2 (BioGRID) [PMID 33961781]; SLC1A1 (IntAct/BioGRID) [PMID 28514442, 33961781]; SLC1A5 (BioGRID) [PMID 33961781]; SLC22A2 (BioGRID) [PMID 33961781]; SLC22A4 (BioGRID) [PMID 33961781]; SLC25A12 (BioGRID) [PMID 32877691]; SLC25A46 (BioGRID) [PMID 28057766]; SLC25A51 (BioGRID) [PMID 32877691]; SLC39A12 (IntAct/BioGRID) [PMID 28514442, 33961781]; SLC39A9 (IntAct/BioGRID) [PMID 28514442]; STARD7 (BioGRID) [PMID 27499296]; STOML2 (BioGRID) [PMID 27499296]; TIMM44 (BioGRID) [PMID 27499296]; TIPARP (BioGRID) [PMID 35439318]; TRAK1 (BioGRID) [PMID 33961781]; UQCRB (BioGRID) [PMID 27499296]; WDR5 (BioGRID) [PMID 33022573].
APOOL interacts with YME1L1 (BioGRID) [PMID 27499296]; YTHDC1 (BioGRID) [PMID 34048709]; ZRANB1 (BioGRID) [PMID 35944360].
APOOL is in a complex with APOO (IntAct/CORUM) [PMID 14681455, 25997101, 26477565, 30496485, 31387448]; CHCHD3 (IntAct/CORUM) [PMID 14681455, 25997101, 26477565, 30496485, 31387448]; CHCHD6 (IntAct/CORUM) [PMID 14681455, 25997101, 26477565, 30496485, 31387448]; DNAJC11 (CORUM) [PMID 26477565]; IMMT (IntAct/CORUM) [PMID 14681455, 25997101, 26477565, 30496485, 31387448]; MICOS10 (IntAct/CORUM) [PMID 14681455, 25997101, 26477565, 30496485, 31387448]; MICOS13 (IntAct/CORUM) [PMID 14681455, 25997101, 26477565, 30496485, 31387448]; MTX1 (CORUM) [PMID 26477565]; MTX2 (CORUM) [PMID 26477565]; SAMM50 (CORUM) [PMID 26477565].